# axon guidance

Organism: Homo sapiens
Source: miEAA, miRPathDB GO Biological process mature

microRNAs (17):
hsa-miR-206, hsa-miR-218-5p, hsa-miR-126-3p, hsa-miR-200a-3p, hsa-miR-199a-5p, hsa-miR-22-3p, hsa-miR-448, hsa-miR-205-5p, hsa-miR-145-5p, hsa-miR-196b-3p, hsa-miR-135a-5p, hsa-miR-1-3p, hsa-miR-203a-3p, hsa-miR-490-5p, hsa-miR-6818-5p, hsa-miR-200c-3p, hsa-miR-128-3p
